Organism: Danio rerio
Source: FishEnrichr library GO Biological Process 2018
Set type: genes annotated to a Gene Ontology biological process

Genes (18):
tmed3 tmed6 tmed7 cux2b uso1 copg2 rabif rab12 pgap1 rab8a tmed2 cux2a rab8b tmed5 ddhd2 stx5a tmed4 ier3ip1

Gene set: zgc:63863
